Chromo domain subgroup
Homo sapiens, Harmonizome dataset InterPro Predicted Protein Domain Annotations

Link: https://www.ebi.ac.uk/interpro/entry/IPR017984
Set type: protein domain
Association: protein-protein domain associations by sequence similarity to domain signatures
Measurement: association by computational motif search

Genes (8):
CBX1, CBX3, CBX4, CBX5, CBX6, CBX7, CDY1B, CDY2B
